microRNA set: AAGCUUG
Species: Rattus norvegicus
Database: miEAA, miRBase Seed family mature

microRNAs (1):
rno-miR-100-3p
